Gene set: Antibodies, Antiphospholipid
Species: Homo sapiens
Database: Enrichr library PhenGenI Association 2021
Set type: genes mapped to variants associated with a trait
Resource: https://www.ncbi.nlm.nih.gov/gap/phegeni

Genes (27):
- APOH (apolipoprotein H)
- CACNA1E (calcium voltage-gated channel subunit alpha1 E)
- CEP112 (centrosomal protein 112)
- CNN1 (calponin 1)
- COL23A1 (collagen type XXIII alpha 1 chain)
- DSTN (destrin, actin depolymerizing factor)
- DYNLRB2 (dynein light chain roadblock-type 2)
- EVA1A (eva-1 homolog A, regulator of programmed cell death)
- KHDRBS2 (KH RNA binding domain containing, signal transduction associated 2)
- LCTL (lactase like)
- LINC00332 (long independently transcribed non-coding RNA 332)
- LOC102724109
- MACROD2 (mono-ADP ribosylhydrolase 2)
- MAF (MAF bZIP transcription factor)
- MICAL3 (microtubule associated monooxygenase, calponin and LIM domain containing 3)
- MIR4785 (microRNA 4785)
- MYO16 (myosin XVI)
- PDE1C (phosphodiesterase 1C)
- PELO (pelota mRNA surveillance and ribosome rescue factor)
- RPS17P11 (ribosomal protein S17 pseudogene 11)
- SESTD1 (SEC14 and spectrin domain containing 1)
- SGIP1 (SH3GL interacting endocytic adaptor 1)
- SMAD6 (SMAD family member 6)
- TANK (TRAF family member associated NFKB activator)
- XTBD1P3 (XTBD1 pseudogene 3)
- ZNF385B (zinc finger protein 385B)
- ZNF653 (zinc finger protein 653)
